# Influenza A virus (A/Korea/426/1968(H2N2)) HA2 (gene: HA)

Organism: Homo sapiens
Source: Enrichr library Virus-Host PPI P-HIPSTer 2020
Set type: human proteins that interact, or are predicted to interact, with a virus or viral protein
Resource: http://phipster.org/

Genes (37):
APP, ASAP1, ATM, BAG3, CD8A, CTNNB1, CUL3, ELAVL1, EP300, FCHO2, GRB2, HSPA4, IGSF8, IQCF5, LILRB1, MTA2, NCOR2, NPM1, PIK3R1, RB1, RBL1, RBL2, SFN, SPTBN1, SRC,
STAT1, STAT3, TPM4, TRGV3, TTN, VCAM1, YWHAB, YWHAE, YWHAG, YWHAH, YWHAQ, YWHAZ
